HNF4A (Homo sapiens): relations recorded in curated interaction databases (part 2 of 3)

HNF4A interacts with GSTM4 (BIND) [PMID 14988562]; GSTO1 (BIND) [PMID 14988562]; GSTZ1 (BIND) [PMID 14988562]; GTF2B (BIND/BioGRID) [PMID 9792714, 14988562]; GTF2E1 (BIND) [PMID 14988562]; GTF2H1 (BIND/BioGRID) [PMID 9792714, 14988562]; GTF2H3 (BIND) [PMID 14988562]; GTF2H4 (BIND) [PMID 14988562]; GTF2I (BIND) [PMID 14988562]; GTF3C2 (IntAct/BioGRID) [PMID 35140242]; GTF3C3 (IntAct/BioGRID) [PMID 35140242]; GTF3C5 (BIND) [PMID 14988562]; GTPBP3 (BIND) [PMID 14988562]; GTPBP4 (BIND) [PMID 14988562]; GUF1 (BIND) [PMID 14988562]; GUSB (BIND) [PMID 14988562]; GYS2 (BIND) [PMID 14988562]; H2AC12 (BIND) [PMID 14988562]; H2AC18 (BIND) [PMID 14988562]; H2AC19 (BIND) [PMID 14988562]; H2AC7 (BIND) [PMID 14988562]; H2BC10 (BIND) [PMID 14988562]; H2BC3 (BIND) [PMID 14988562]; H2BC4 (BIND) [PMID 14988562]; H2BC6 (BIND) [PMID 14988562].
HNF4A interacts with H2BC7 (BIND) [PMID 14988562]; H2BC8 (BIND) [PMID 14988562]; H3C13 (BIND) [PMID 14988562]; H3C14 (BIND) [PMID 14988562]; H3C15 (BIND) [PMID 14988562]; H6PD (BIND) [PMID 14988562]; HAAO (BIND) [PMID 14988562]; HACL1 (BIND) [PMID 14988562]; HADH (BIND) [PMID 14988562]; HADHA (BIND) [PMID 14988562]; HADHB (BIND) [PMID 14988562]; HAL (BIND) [PMID 14988562]; HAO1 (BIND) [PMID 14988562]; HAX1 (BIND) [PMID 14988562]; HBP1 (BIND) [PMID 14988562]; HBQ1 (BIND) [PMID 14988562]; HBS1L (BIND) [PMID 14988562]; HDAC3 (BioGRID) [PMID 12205093]; HDAC4 (BioGRID) [PMID 12205093]; HDAC5 (IntAct/BioGRID) [PMID 35140242]; HDAC6 (BIND) [PMID 14988562]; HDAC8 (BIND) [PMID 14988562]; HEATR3 (BIND) [PMID 14988562]; HELQ (BIND) [PMID 14988562]; HEXA (BIND) [PMID 14988562].
HNF4A interacts with HEY1 (BIND) [PMID 14988562]; HGD (BIND) [PMID 14988562]; HHEX (BIND) [PMID 14988562]; HHLA2 (BIND) [PMID 14988562]; HIF1A (BIND/BioGRID) [PMID 12097158, 14741200, 14988562]; HIF1AN (BIND) [PMID 14988562]; HIKESHI (BIND) [PMID 14988562]; HINT2 (BIND) [PMID 14988562]; HIRA (IntAct/BioGRID) [PMID 35140242]; HIRIP3 (BIND) [PMID 14988562]; HIVEP1 (IntAct/BioGRID) [PMID 35140242]; HLA-B (BIND) [PMID 14988562]; HLA-F (BIND) [PMID 14988562]; HLF (BIND) [PMID 14988562]; HMG20B (IntAct/BioGRID) [PMID 35140242]; HMGB1 (BIND) [PMID 14988562]; HMGB2 (BIND) [PMID 14988562]; HMGN4 (BIND) [PMID 14988562]; HMOX2 (BIND) [PMID 14988562]; HNF1A (BIND/HPRD) [PMID 9792724, 14988562]; HNF1B (BIND) [PMID 14988562]; HNMT (BIND) [PMID 14988562]; HNRNPA0 (BIND) [PMID 14988562]; HNRNPA1 (BIND) [PMID 14988562]; HNRNPC (BIND) [PMID 14988562].
HNF4A interacts with HNRNPR (BIND) [PMID 14988562]; HOOK3 (BIND) [PMID 14988562]; HOXA1 (BIND) [PMID 14988562]; HOXC8 (BIND) [PMID 14988562]; HPF1 (BIND) [PMID 14988562]; HPN (BIND) [PMID 14988562]; HPS5 (BIND) [PMID 14988562]; HPS6 (BIND) [PMID 14988562]; HPX (BIND) [PMID 14988562]; HSD11B1 (BIND) [PMID 14988562]; HSD17B10 (BIND) [PMID 14988562]; HSD17B2 (BIND) [PMID 14988562]; HSD17B4 (BIND) [PMID 14988562]; HSD17B7 (BIND) [PMID 14988562]; HSDL2 (BIND) [PMID 14988562]; HSP90B1 (BIND) [PMID 14988562]; HSPA13 (BIND) [PMID 14988562]; HSPA4L (BIND) [PMID 14988562]; HSPA5 (BIND) [PMID 14988562]; HSPE1 (BIND) [PMID 14988562]; HSPH1 (BIND) [PMID 14988562]; HTRA2 (BIND) [PMID 14988562]; HTT (BIND) [PMID 14988562]; HUNK (BIND) [PMID 14988562]; HYAL3 (BIND) [PMID 14988562].
HNF4A interacts with IER5 (BIND) [PMID 14988562]; IFI27L2 (BIND) [PMID 14988562]; IFITM2 (BIND) [PMID 14988562]; IFNA10 (IntAct) [PMID 33179750]; IFNA16 (IntAct) [PMID 33179750]; IFNA17 (IntAct) [PMID 33179750]; IFNA8 (IntAct) [PMID 33179750]; IFNAR1 (BIND) [PMID 14988562]; IFNGR1 (BIND) [PMID 14988562]; IFRD1 (BIND) [PMID 14988562]; IFRD2 (BIND) [PMID 14988562]; IFT122 (BIND) [PMID 14988562]; IFT56 (BIND) [PMID 14988562]; IFT88 (BIND) [PMID 14988562]; IGBP1 (BIND) [PMID 14988562]; IGF1 (BIND) [PMID 14988562]; IGFBP1 (BIND) [PMID 14988562]; IGSF8 (BIND) [PMID 14988562]; IL11RA (BIND) [PMID 14988562]; IL15 (BIND) [PMID 14988562]; IL1RAP (BIND) [PMID 14988562]; IL22RA1 (BIND) [PMID 14988562]; IL2RB (BIND) [PMID 14988562]; IL31 (IntAct) [PMID 33179750]; IL6ST (BIND) [PMID 14988562].
HNF4A interacts with IMMT (BIND) [PMID 14988562]; INCENP (BIND) [PMID 14988562]; ING1 (IntAct/BioGRID) [PMID 35140242]; ING3 (BIND/IntAct/BioGRID) [PMID 14988562, 35140242]; ING4 (BIND) [PMID 14988562]; INHBC (BIND) [PMID 14988562]; INHBE (BIND) [PMID 14988562]; INO80B (BIND) [PMID 14988562]; INTS13 (BIND) [PMID 14988562]; INTS4 (BIND) [PMID 14988562]; INTS7 (BIND) [PMID 14988562]; INTS9 (BIND) [PMID 14988562]; INVS (BIND) [PMID 14988562]; IPO13 (BIND) [PMID 14988562]; IPO8 (BIND) [PMID 14988562]; IPPK (BIND) [PMID 14988562]; IRF2BP1 (IntAct/BioGRID) [PMID 35140242]; IRF2BP2 (IntAct/BioGRID) [PMID 35140242, 35609419]; IRF6 (BIND) [PMID 14988562]; IRS4 (BIND) [PMID 14988562]; ISL1 (BioGRID) [PMID 17022998]; ISOC1 (BIND) [PMID 14988562]; ISOC2 (BIND) [PMID 14988562]; ITGA6 (BIND) [PMID 14988562]; ITGA9 (BIND) [PMID 14988562].
HNF4A interacts with ITGAL (BIND) [PMID 14988562]; ITGB3BP (BIND) [PMID 14988562]; ITIH3 (BIND) [PMID 14988562]; ITIH4 (BIND) [PMID 14988562]; ITPR2 (BIND) [PMID 14988562]; ITPRID2 (BIND) [PMID 14988562]; IVNS1ABP (BIND) [PMID 14988562]; JKAMP (BIND) [PMID 14988562]; JRKL (BIND) [PMID 14988562]; JTB (BIND) [PMID 14988562]; JUN (BIND) [PMID 14988562]; JUNB (BIND) [PMID 14988562]; KANSL1 (IntAct/BioGRID) [PMID 35140242]; KANSL2 (IntAct/BioGRID) [PMID 35140242]; KANSL3 (IntAct/BioGRID) [PMID 35140242]; KARS1 (BIND) [PMID 14988562]; KAT14 (IntAct/BioGRID) [PMID 35140242]; KAT2A (IntAct/BioGRID) [PMID 35140242]; KAT2B (IntAct/BioGRID) [PMID 35140242]; KAT5 (IntAct/BioGRID) [PMID 35140242]; KAT6A (BioGRID) [PMID 35140242]; KAT7 (BIND) [PMID 14988562]; KAT8 (IntAct/BioGRID) [PMID 35140242]; KATNBL1 (BIND) [PMID 14988562]; KBTBD4 (BIND) [PMID 14988562].
HNF4A interacts with KBTBD7 (BIND) [PMID 14988562]; KCNC3 (BIND) [PMID 14988562]; KCNJ12 (BIND) [PMID 14988562]; KCNN2 (BIND) [PMID 14988562]; KCNQ5 (BIND) [PMID 14988562]; KCTD10 (BIND) [PMID 14988562]; KDM1A (IntAct/BioGRID) [PMID 35140242]; KDM2B (IntAct/BioGRID) [PMID 35140242]; KDM5C (BIND) [PMID 14988562]; KDM6A (IntAct/BioGRID) [PMID 35140242]; KDM8 (BIND) [PMID 14988562]; KGD4 (BIND) [PMID 14988562]; KHDC4 (BIND) [PMID 14988562]; KHDRBS1 (BIND) [PMID 14988562]; KIF15 (BIND) [PMID 14988562]; KIF1B (BIND) [PMID 14988562]; KIF20A (BIND) [PMID 14988562]; KIF22 (BIND) [PMID 14988562]; KIF3B (BIND) [PMID 14988562]; KIF9 (BIND) [PMID 14988562]; KLC4 (BIND) [PMID 14988562]; KLF15 (BIND) [PMID 14988562]; KLHDC2 (BIND) [PMID 14988562]; KLHDC3 (BIND) [PMID 14988562]; KLHL18 (BIND) [PMID 14988562].
HNF4A interacts with KLHL20 (BIND) [PMID 14988562]; KLHL28 (BIND) [PMID 14988562]; KLHL6 (BIND) [PMID 14988562]; KLRF1 (BIND) [PMID 14988562]; KMT2B (IntAct/BioGRID) [PMID 35140242]; KMT2C (IntAct/BioGRID) [PMID 35140242]; KMT2D (IntAct/BioGRID) [PMID 35140242]; KNG1 (BIND) [PMID 14988562]; KNL1 (BIND) [PMID 14988562]; KPNB1 (BIND) [PMID 14988562]; KPTN (BIND) [PMID 14988562]; KRR1 (BIND) [PMID 14988562]; KRT10 (BIND) [PMID 14988562]; L2HGDH (BIND) [PMID 14988562]; L3MBTL2 (IntAct/BioGRID) [PMID 35140242]; L3MBTL3 (IntAct/BioGRID) [PMID 35140242]; LAD1 (BIND) [PMID 14988562]; LAMTOR2 (BIND) [PMID 14988562]; LAMTOR5 (BIND) [PMID 14988562]; LAPTM4A (BIND) [PMID 14988562]; LAPTM4B (BIND) [PMID 14988562]; LARP4 (BIND) [PMID 14988562]; LARS2 (BIND) [PMID 14988562]; LAS1L (BIND) [PMID 14988562]; LATS1 (BIND) [PMID 14988562].
HNF4A interacts with LBHD1 (BIND) [PMID 14988562]; LBP (BIND) [PMID 14988562]; LCMT1 (BIND) [PMID 14988562]; LCMT2 (BIND) [PMID 14988562]; LCN2 (BIND) [PMID 14988562]; LDAH (BIND) [PMID 14988562]; LDB1 (BIND) [PMID 14988562]; LEPR (BIND) [PMID 14988562]; LETMD1 (BIND) [PMID 14988562]; LGALS1 (BIND) [PMID 14988562]; LGMN (BIND) [PMID 14988562]; LHX6 (BIND) [PMID 14988562]; LIMK2 (BIND) [PMID 14988562]; LIMS1 (BIND) [PMID 14988562]; LIN37 (IntAct/BioGRID) [PMID 35140242]; LIN54 (IntAct/BioGRID) [PMID 35140242]; LIN7C (BIND) [PMID 14988562]; LIN9 (IntAct/BioGRID) [PMID 35140242]; LINS1 (BIND) [PMID 14988562]; LIPT1 (BIND) [PMID 14988562]; LMAN2L (BIND) [PMID 14988562]; LNPEP (BIND) [PMID 14988562]; LPCAT3 (BIND) [PMID 14988562]; LPGAT1 (BIND) [PMID 14988562]; LRCH4 (BIND) [PMID 14988562].
HNF4A interacts with LRIG2 (BIND) [PMID 14988562]; LRP5 (BIND) [PMID 14988562]; LRRC40 (BIND) [PMID 14988562]; LRRC8C (BIND) [PMID 14988562]; LRRTM2 (BIND) [PMID 14988562]; LRSAM1 (BIND) [PMID 14988562]; LSG1 (BIND) [PMID 14988562]; LSM3 (BIND) [PMID 14988562]; LSM4 (BIND) [PMID 14988562]; LSM5 (BIND) [PMID 14988562]; LSM8 (BIND) [PMID 14988562]; LSR (BIND) [PMID 14988562]; LTA4H (BIND) [PMID 14988562]; LTB4R2 (BIND) [PMID 14988562]; LUC7L2 (BIND) [PMID 14988562]; LYPLA2 (BIND) [PMID 14988562]; LYRM4 (BIND) [PMID 14988562]; LZTFL1 (BIND) [PMID 14988562]; LZTR1 (BIND) [PMID 14988562]; MADCAM1 (BIND) [PMID 14988562]; MAF (BIND) [PMID 14988562]; MAGOH (BIND) [PMID 14988562]; MAIP1 (BIND) [PMID 14988562]; MAL2 (BIND) [PMID 14988562]; MANBA (BIND) [PMID 14988562].
HNF4A interacts with MAOA (BIND) [PMID 14988562]; MAP2K5 (BIND) [PMID 14988562]; MAP3K11 (BIND) [PMID 14988562]; MAP3K3 (BIND) [PMID 14988562]; MAP3K4 (BIND) [PMID 14988562]; MAP3K7 (BIND) [PMID 14988562]; MAP7 (BIND) [PMID 14988562]; MAPK1 (BioGRID) [PMID 20371703]; MAPK14 (HPRD) [PMID 16351573]; MAPK3 (BioGRID) [PMID 20371703]; MAPK7 (BIND) [PMID 14988562]; MAPK8 (IntAct) [PMID 15550563]; MAPK8IP2 (BIND) [PMID 14988562]; MAPK8IP3 (BIND) [PMID 14988562]; MAT1A (BIND) [PMID 14988562]; MAT2A (BIND) [PMID 14988562]; MBD4 (BIND) [PMID 14988562]; MBIP (IntAct/BioGRID) [PMID 35140242]; MBTD1 (IntAct/BioGRID) [PMID 35140242]; MCCC1 (BIND) [PMID 14988562]; MCEE (BIND) [PMID 14988562]; MCM3 (BIND) [PMID 14988562]; MCM8 (BIND) [PMID 14988562]; MCRS1 (IntAct/BioGRID) [PMID 35140242]; MDFI (BIND) [PMID 14988562].
HNF4A interacts with MDH1 (BIND) [PMID 14988562]; MDH2 (BIND) [PMID 14988562]; MDM2 (BIND/BioGRID) [PMID 14988562, 22197810]; MEA1 (BIND) [PMID 14988562]; MECR (HPRD) [PMID 9795230]; MED1 (BioGRID/HPRD) [PMID 12089346, 12101254]; MED10 (BioGRID) [PMID 12101254]; MED14 (BioGRID/HPRD) [PMID 12089346, 12101254]; MED15 (BIND) [PMID 14988562]; MED16 (BioGRID) [PMID 12101254]; MED17 (BioGRID) [PMID 12101254]; MED18 (BIND) [PMID 14988562]; MED20 (BIND) [PMID 14988562]; MED21 (BioGRID) [PMID 12101254]; MED23 (BIND/BioGRID) [PMID 12089346, 14988562]; MED24 (BioGRID) [PMID 12101254]; MED4 (IntAct/BioGRID) [PMID 35140242]; MED7 (BIND/BioGRID) [PMID 12101254, 14988562]; MED8 (IntAct/BioGRID) [PMID 35140242]; MEF2B (BIND) [PMID 14988562]; MEN1 (BIND) [PMID 14988562]; MEPCE (BIND) [PMID 14988562]; METAP2 (BIND) [PMID 14988562]; METTL13 (BIND) [PMID 14988562]; METTL17 (BIND) [PMID 14988562].
HNF4A interacts with METTL18 (BIND) [PMID 14988562]; METTL26 (BIND) [PMID 14988562]; METTL2B (BIND) [PMID 14988562]; METTL3 (BIND) [PMID 14988562]; MFAP1 (BIND) [PMID 14988562]; MFSD1 (BIND) [PMID 14988562]; MGA (IntAct/BioGRID) [PMID 35140242]; MGAT4B (BIND) [PMID 14988562]; MGME1 (BIND) [PMID 14988562]; MGST1 (BIND) [PMID 14988562]; MGST2 (BIND) [PMID 14988562]; MGST3 (BIND) [PMID 14988562]; MICU1 (BIND) [PMID 14988562]; MID1 (BIND) [PMID 14988562]; MID1IP1 (BIND) [PMID 14988562]; MIDEAS (IntAct/BioGRID) [PMID 35140242]; MIPEP (BIND) [PMID 14988562]; MIS12 (BIND) [PMID 14988562]; MIS18BP1 (BIND) [PMID 14988562]; MKRN1 (BIND) [PMID 14988562]; MLH1 (BIND) [PMID 14988562]; MLN (BIND) [PMID 14988562]; MMUT (BIND) [PMID 14988562]; MN1 (BIND) [PMID 14988562]; MNAT1 (BIND) [PMID 14988562].
HNF4A interacts with MOCOS (BIND) [PMID 14988562]; MOCS3 (BIND) [PMID 14988562]; MON1B (BIND) [PMID 14988562]; MORC2 (IntAct/BioGRID) [PMID 35140242]; MOV10 (BIND) [PMID 14988562]; MPP1 (BIND) [PMID 14988562]; MPPE1 (BIND) [PMID 14988562]; MPZL2 (BIND) [PMID 14988562]; MRE11 (BIND) [PMID 14988562]; MREG (BIND) [PMID 14988562]; MRM1 (BIND) [PMID 14988562]; MRM3 (BIND) [PMID 14988562]; MRO (BIND) [PMID 14988562]; MRPL11 (BIND) [PMID 14988562]; MRPL15 (BIND) [PMID 14988562]; MRPL18 (BIND) [PMID 14988562]; MRPL19 (BIND) [PMID 14988562]; MRPL2 (BIND) [PMID 14988562]; MRPL22 (BIND) [PMID 14988562]; MRPL24 (BIND) [PMID 14988562]; MRPL27 (BIND) [PMID 14988562]; MRPL3 (BIND) [PMID 14988562]; MRPL30 (BIND) [PMID 14988562]; MRPL32 (BIND) [PMID 14988562]; MRPL33 (BIND) [PMID 14988562].
HNF4A interacts with MRPL34 (BIND) [PMID 14988562]; MRPL37 (BIND) [PMID 14988562]; MRPL4 (BIND) [PMID 14988562]; MRPL43 (BIND) [PMID 14988562]; MRPL44 (BIND) [PMID 14988562]; MRPL46 (BIND) [PMID 14988562]; MRPL48 (BIND) [PMID 14988562]; MRPL49 (BIND) [PMID 14988562]; MRPL51 (BIND) [PMID 14988562]; MRPL53 (BIND) [PMID 14988562]; MRPL57 (BIND) [PMID 14988562]; MRPS11 (BIND) [PMID 14988562]; MRPS12 (BIND) [PMID 14988562]; MRPS14 (BIND) [PMID 14988562]; MRPS15 (BIND) [PMID 14988562]; MRPS16 (BIND) [PMID 14988562]; MRPS18B (BIND) [PMID 14988562]; MRPS18C (BIND) [PMID 14988562]; MRPS21 (BIND) [PMID 14988562]; MRPS23 (BIND) [PMID 14988562]; MRPS27 (BIND) [PMID 14988562]; MRPS28 (BIND) [PMID 14988562]; MRPS30 (BIND) [PMID 14988562]; MRPS35 (BIND) [PMID 14988562]; MRPS7 (BIND) [PMID 14988562].
HNF4A interacts with MRS2 (BIND) [PMID 14988562]; MRTO4 (BIND) [PMID 14988562]; MSMB (BIND) [PMID 14988562]; MSMO1 (BIND) [PMID 14988562]; MSRB1 (BIND) [PMID 14988562]; MSRB2 (BIND) [PMID 14988562]; MST1 (BIND) [PMID 14988562]; MT1H (BIND) [PMID 14988562]; MT1X (BIND) [PMID 14988562]; MT2A (BIND) [PMID 14988562]; MTERF1 (BIND) [PMID 14988562]; MTF1 (BIND) [PMID 14988562]; MTF2 (BIND) [PMID 14988562]; MTHFD1 (BIND) [PMID 14988562]; MTHFR (BIND) [PMID 14988562]; MTHFS (BIND) [PMID 14988562]; MTMR2 (BIND) [PMID 14988562]; MTMR4 (BIND) [PMID 14988562]; MTR (BIND) [PMID 14988562]; MTRF1 (BIND) [PMID 14988562]; MTRF1L (BIND) [PMID 14988562]; MTTP (BIND) [PMID 14988562]; MUTYH (BIND) [PMID 14988562]; MXI1 (BIND) [PMID 14988562]; MYBL2 (IntAct/BioGRID) [PMID 35140242].
HNF4A interacts with MYCBP (BIND) [PMID 14988562]; MYCBPAP (BIND) [PMID 14988562]; MYL6 (BIND) [PMID 14988562]; MYL6B (BIND) [PMID 14988562]; MYO19 (BIND) [PMID 14988562]; MYO1A (BIND) [PMID 14988562]; N4BP2L2 (BIND) [PMID 14988562]; N6AMT1 (BIND) [PMID 14988562]; NAA10 (BIND) [PMID 14988562]; NAA15 (BIND) [PMID 14988562]; NAA35 (BIND) [PMID 14988562]; NAA38 (BIND) [PMID 14988562]; NAA50 (BIND) [PMID 14988562]; NAGA (BIND) [PMID 14988562]; NAGK (BIND) [PMID 14988562]; NALF2 (BIND) [PMID 14988562]; NAMPT (BIND) [PMID 14988562]; NAPA (BIND) [PMID 14988562]; NARS2 (BIND) [PMID 14988562]; NAT10 (BIND) [PMID 14988562]; NAT8 (BIND) [PMID 14988562]; NBAS (BIND) [PMID 14988562]; NBN (IntAct/BioGRID) [PMID 35140242]; NBPF3 (BIND) [PMID 14988562]; NBR1 (BIND) [PMID 14988562].
HNF4A interacts with NCALD (BIND) [PMID 14988562]; NCAPD2 (BIND) [PMID 14988562]; NCAPG (BIND) [PMID 14988562]; NCAPH2 (BIND) [PMID 14988562]; NCBP1 (BIND) [PMID 14988562]; NCBP2 (BIND) [PMID 14988562]; NCF1 (BIND) [PMID 14988562]; NCK1 (BIND) [PMID 14988562]; NCOA1 (BIND/BioGRID) [PMID 9812974, 14982928]; NCOA2 (BioGRID/HPRD) [PMID 9812974]; NCOA3 (BIND/IntAct/BioGRID) [PMID 14988562, 35140242]; NCOA4 (BIND) [PMID 14988562]; NCOA5 (BIND) [PMID 14988562]; NCOA6 (BIND/IntAct/BioGRID/HPRD) [PMID 15604093, 18552123, 21292004, 35140242]; NCOR1 (BIND/IntAct/BioGRID) [PMID 14988562, 35140242]; NCOR2 (IntAct/BioGRID) [PMID 12205093, 35140242]; NDC1 (BIND) [PMID 14988562]; NDC80 (BIND) [PMID 14988562]; NDFIP1 (BIND) [PMID 14988562]; NDRG1 (BIND) [PMID 14988562]; NDUFA1 (BIND) [PMID 14988562]; NDUFA3 (BIND) [PMID 14988562]; NDUFA4 (BIND) [PMID 14988562]; NDUFA5 (BIND) [PMID 14988562]; NDUFA6 (BIND) [PMID 14988562].
HNF4A interacts with NDUFA7 (BIND) [PMID 14988562]; NDUFAF5 (BIND) [PMID 14988562]; NDUFB1 (BIND) [PMID 14988562]; NDUFB3 (BIND) [PMID 14988562]; NDUFB5 (BIND) [PMID 14988562]; NDUFS1 (BIND) [PMID 14988562]; NDUFS3 (BIND) [PMID 14988562]; NDUFS4 (BIND) [PMID 14988562]; NDUFV1 (BIND) [PMID 14988562]; NECAP1 (BIND) [PMID 14988562]; NEDD8 (BIND) [PMID 14988562]; NEK2 (BIND) [PMID 14988562]; NEK4 (BIND) [PMID 14988562]; NEK7 (BIND) [PMID 14988562]; NELFE (BIND) [PMID 14988562]; NEURL2 (BIND) [PMID 14988562]; NFATC2 (BIND) [PMID 14988562]; NFE2L1 (BIND) [PMID 14988562]; NFE2L3 (BIND) [PMID 14988562]; NFIA (IntAct/BioGRID) [PMID 35140242]; NFIB (IntAct/BioGRID) [PMID 35140242]; NFKBIB (BIND) [PMID 14988562]; NFKBIL1 (BIND) [PMID 14988562]; NFRKB (IntAct/BioGRID) [PMID 35140242]; NFYA (BIND) [PMID 14988562].
HNF4A interacts with NIP7 (BIND) [PMID 14988562]; NIPBL (IntAct/BioGRID) [PMID 35140242]; NKIRAS1 (BIND) [PMID 14988562]; NKTR (BIND) [PMID 14988562]; NLN (BIND) [PMID 14988562]; NME1 (BIND) [PMID 14988562]; NME7 (BIND) [PMID 14988562]; NOC3L (BIND) [PMID 14988562]; NOD2 (BIND) [PMID 14988562]; NOL7 (BIND) [PMID 14988562]; NOLC1 (BIND) [PMID 14988562]; NONO (BIND) [PMID 14988562]; NOP16 (BIND) [PMID 14988562]; NOP53 (BIND) [PMID 14988562]; NOSIP (BIND) [PMID 14988562]; NPAS2 (BIND) [PMID 14988562]; NPAT (BIND) [PMID 14988562]; NPC1 (BIND) [PMID 14988562]; NPPA (BIND/BioGRID/HPRD) [PMID 15604093]; NPRL2 (BIND) [PMID 14988562]; NPTN (BIND) [PMID 14988562]; NR0B2 (BIND/IntAct/BioGRID) [PMID 10594021, 11535594, 14988562, 15604093, 16455805, 16488887 and 3 more]; NR1D1 (BIND) [PMID 14988562]; NR1H3 (BIND) [PMID 14988562]; NR1I2 (BIND/BioGRID) [PMID 14988562, 15331348, 16455805].
HNF4A interacts with NR1I3 (BioGRID) [PMID 18552123]; NR2C1 (IntAct/BioGRID) [PMID 35140242]; NR2C2 (IntAct/BioGRID/HPRD) [PMID 12522137, 35140242]; NR2F1 (HPRD) [PMID 10652338]; NR3C1 (BIND/IntAct) [PMID 14988562, 17978169]; NR5A2 (BIND) [PMID 14988562]; NRAS (BIND) [PMID 14988562]; NRBF2 (HPRD) [PMID 10786636]; NRCAM (BIND) [PMID 14988562]; NRDC (BIND) [PMID 14988562]; NRIP1 (BIND/BioGRID) [PMID 15604093]; NSA2 (BIND) [PMID 14988562]; NSF (BIND) [PMID 14988562]; NSL1 (BIND) [PMID 14988562]; NT5C3A (BIND) [PMID 14988562]; NTHL1 (BIND) [PMID 14988562]; NTN4 (BIND) [PMID 14988562]; NUAK1 (BIND) [PMID 14988562]; NUAK2 (BIND) [PMID 14988562]; NUCB1 (BIND) [PMID 14988562]; NUDCD3 (BIND) [PMID 14988562]; NUDT11 (BIND) [PMID 14988562]; NUDT2 (BIND) [PMID 14988562]; NUDT21 (BIND) [PMID 14988562]; NUDT5 (BIND) [PMID 14988562].
HNF4A interacts with NUDT6 (BIND) [PMID 14988562]; NUF2 (BIND) [PMID 14988562]; NUFIP1 (BIND) [PMID 14988562]; NUP107 (BIND) [PMID 14988562]; NUP35 (BIND) [PMID 14988562]; NUP54 (BIND) [PMID 14988562]; NUP62 (BIND) [PMID 14988562]; NUP62CL (BIND) [PMID 14988562]; NUP98 (BIND) [PMID 14988562]; NUTF2 (BIND) [PMID 14988562]; NVL (BIND) [PMID 14988562]; NXT2 (BIND) [PMID 14988562]; OAS1 (BIND) [PMID 14988562]; OAS3 (BIND) [PMID 14988562]; OAZ2 (BIND) [PMID 14988562]; ODAD4 (BIND) [PMID 14988562]; OGA (BIND) [PMID 14988562]; OGFOD1 (BIND) [PMID 14988562]; OGFOD2 (BIND) [PMID 14988562]; OGFR (BIND) [PMID 14988562]; OPA1 (BIND) [PMID 14988562]; OPA3 (BIND) [PMID 14988562]; ORC1 (BIND) [PMID 14988562]; ORC3 (BIND) [PMID 14988562]; ORM1 (BIND) [PMID 14988562].
HNF4A interacts with ORM2 (BIND) [PMID 14988562]; ORMDL1 (BIND) [PMID 14988562]; ORMDL2 (BIND) [PMID 14988562]; OSBP (BIND) [PMID 14988562]; OSBPL11 (BIND) [PMID 14988562]; OSCAR (BIND) [PMID 14988562]; OSER1 (BIND) [PMID 14988562]; OSGEP (BIND) [PMID 14988562]; OSMR (BIND) [PMID 14988562]; OTC (BIND) [PMID 14988562]; OTUD6B (BIND) [PMID 14988562]; OTUD7B (BIND) [PMID 14988562]; OXNAD1 (BIND) [PMID 14988562]; P2RX3 (BIND) [PMID 14982928, 15604093]; P2RY14 (BIND) [PMID 14988562]; P2RY2 (BIND) [PMID 14988562]; PAAF1 (BIND) [PMID 14988562]; PABIR1 (BIND) [PMID 14988562]; PABPC1 (BIND) [PMID 14988562]; PABPC4 (IntAct/BioGRID) [PMID 17353931]; PABPN1 (BIND) [PMID 14988562]; PAF1 (BIND) [PMID 14988562]; PAFAH2 (BIND) [PMID 14988562]; PAGR1 (BIND/IntAct/BioGRID) [PMID 14988562, 35140242]; PAK1IP1 (BIND) [PMID 14988562].
HNF4A interacts with PAK4 (BIND) [PMID 14988562]; PALMD (BIND) [PMID 14988562]; PAN2 (BIND) [PMID 14988562]; PANK1 (BIND) [PMID 14988562]; PANX2 (BIND) [PMID 14988562]; PAPOLA (BIND) [PMID 14988562]; PAQR5 (BIND) [PMID 14988562]; PARD3B (BIND) [PMID 14988562]; PARP3 (BIND) [PMID 14988562]; PARP4 (BIND) [PMID 14988562]; PARP9 (BIND) [PMID 14988562]; PARVB (BIND) [PMID 14988562]; PAWR (BIND) [PMID 14988562]; PAX1 (BIND) [PMID 14988562]; PAX5 (BioGRID) [PMID 35140242]; PAX8 (BIND) [PMID 14988562]; PAXIP1 (IntAct/BioGRID) [PMID 35140242]; PBRM1 (IntAct/BioGRID) [PMID 35140242]; PCBD1 (IntAct/BioGRID) [PMID 20211142]; PCDH20 (BIND) [PMID 14988562]; PCGF1 (IntAct/BioGRID) [PMID 35140242]; PCGF2 (BIND) [PMID 14988562]; PCK1 (BIND) [PMID 14988562]; PCK2 (BIND) [PMID 14988562]; PCMT1 (BIND/IntAct/BioGRID) [PMID 14988562, 35140242].
HNF4A interacts with PCNP (BIND) [PMID 14988562]; PCSK6 (BIND) [PMID 14988562]; PCYT1A (BIND) [PMID 14988562]; PDCD10 (BIND) [PMID 14988562]; PDCD4 (BIND) [PMID 14988562]; PDE11A (BIND) [PMID 14988562]; PDE4DIP (BIND) [PMID 14988562]; PDE6D (BIND) [PMID 14988562]; PDE9A (BIND) [PMID 14988562]; PDGFD (BIND) [PMID 14988562]; PDIA5 (BIND) [PMID 14988562]; PDK2 (BIND) [PMID 14988562]; PDK4 (BIND) [PMID 14988562]; PDLIM5 (BIND) [PMID 14988562]; PDSS1 (BIND) [PMID 14988562]; PDSS2 (BIND) [PMID 14988562]; PDXP (BIND) [PMID 14988562]; PDZK1 (BIND) [PMID 14988562]; PEF1 (BIND) [PMID 14988562]; PELO (BIND) [PMID 14988562]; PEMT (BIND) [PMID 14988562]; PEPD (BIND) [PMID 14988562]; PERP (BIND) [PMID 14988562]; PEX11B (BIND) [PMID 14988562]; PEX12 (BIND) [PMID 14988562].
HNF4A interacts with PEX13 (BIND) [PMID 14988562]; PEX16 (BIND) [PMID 14988562]; PEX26 (BIND) [PMID 14988562]; PEX3 (BIND) [PMID 14988562]; PEX6 (BIND) [PMID 14988562]; PFDN5 (BIND) [PMID 14988562]; PFDN6 (BIND) [PMID 14988562]; PFKFB4 (BIND) [PMID 14988562]; PGAP1 (BIND) [PMID 14988562]; PGM1 (BIND) [PMID 14988562]; PGM3 (BIND) [PMID 14988562]; PHB1 (BIND) [PMID 14988562]; PHB2 (BIND) [PMID 14988562]; PHF10 (IntAct/BioGRID) [PMID 35140242]; PHF12 (IntAct/BioGRID) [PMID 35140242]; PHF2 (IntAct) [PMID 21532585]; PHF5A (BIND) [PMID 14988562]; PHKB (BIND) [PMID 14988562]; PHLDA1 (BIND) [PMID 14988562]; PHPT1 (BIND) [PMID 14988562]; PHTF1 (BIND) [PMID 14988562]; PI4KB (BIND) [PMID 14988562]; PIAS1 (IntAct/BioGRID) [PMID 35140242]; PIAS4 (BioGRID) [PMID 12727872]; PICK1 (BIND) [PMID 14988562].
HNF4A interacts with PIF1 (BIND) [PMID 14988562]; PIGN (BIND) [PMID 14988562]; PIGP (BIND) [PMID 14988562]; PIGS (BIND) [PMID 14988562]; PIGT (BIND) [PMID 14988562]; PIH1D1 (BIND) [PMID 14988562]; PIK3C3 (BIND) [PMID 14988562]; PIK3R3 (BIND) [PMID 14988562]; PINK1 (BIND) [PMID 14988562]; PIP5K1A (BIND) [PMID 14988562]; PIPOX (BIND) [PMID 14988562]; PIR (BIND) [PMID 14988562]; PITPNB (BIND) [PMID 14988562]; PJA2 (BIND) [PMID 14988562]; PKM (BIND) [PMID 14988562]; PKN2 (BIND) [PMID 14988562]; PLA2G12B (BIND) [PMID 14988562]; PLA2G2D (BIND) [PMID 14988562]; PLA2G4B (BIND) [PMID 14988562]; PLAA (BIND) [PMID 14988562]; PLAGL2 (BIND) [PMID 14988562]; PLD2 (BIND) [PMID 14988562]; PLEKHA8 (BIND) [PMID 14988562]; PLGLB1 (BIND) [PMID 14988562]; PLGLB2 (BIND) [PMID 14988562].
HNF4A interacts with PLK2 (BIND) [PMID 14988562]; PLPP2 (IntAct/BioGRID) [PMID 25910212]; PLSCR1 (BIND) [PMID 14988562]; PMEL (BIND) [PMID 14988562]; PML (IntAct/BioGRID) [PMID 35140242]; PMS1 (BIND) [PMID 14988562]; PMS2 (BIND) [PMID 14988562]; PNKP (BIND) [PMID 14988562]; PNLIPRP1 (BIND) [PMID 14988562]; PNMA1 (BIND) [PMID 14988562]; PNO1 (BIND) [PMID 14988562]; PNPLA6 (BIND) [PMID 14988562]; PNPO (BIND) [PMID 14988562]; PNRC1 (BIND/BioGRID/HPRD) [PMID 15604093]; PNRC2 (BIND/BioGRID/HPRD) [PMID 15604093]; POC1A (BIND) [PMID 14988562]; PODXL (BIND) [PMID 14988562]; POGLUT2 (BIND) [PMID 14988562]; POGZ (IntAct/BioGRID) [PMID 35140242]; POLB (BIND) [PMID 14988562]; POLD4 (BIND) [PMID 14988562]; POLE3 (BIND) [PMID 14988562]; POLL (BIND) [PMID 14988562]; POLR1B (BIND) [PMID 14988562]; POLR1C (BIND) [PMID 14988562].
HNF4A interacts with POLR1G (BIND) [PMID 14988562]; POLR1H (BIND) [PMID 14988562]; POLR2A (BIND) [PMID 14988562]; POLR2K (BIND) [PMID 14988562]; POLR3E (BIND) [PMID 14988562]; POLR3F (BIND) [PMID 14988562]; POLR3G (BIND) [PMID 14988562]; POLRMT (BIND) [PMID 14988562]; POM121 (BIND) [PMID 14988562]; PON1 (BIND) [PMID 14988562]; POP5 (BIND) [PMID 14988562]; POU5F1 (BIND) [PMID 14988562]; PPARGC1A (IntAct/BioGRID/HPRD) [PMID 15322103, 15331348, 15744310, 17636037, 18552123, 19846556 and 3 more]; PPARGC1B (BioGRID) [PMID 11733490]; PPCS (BIND) [PMID 14988562]; PPFIBP1 (BIND) [PMID 14988562]; PPIL1 (BIND) [PMID 14988562]; PPIL2 (BIND) [PMID 14988562]; PPIP5K2 (BIND) [PMID 14988562]; PPM1D (BIND) [PMID 14988562]; PPME1 (BIND) [PMID 14988562]; PPP1CA (BIND) [PMID 14988562]; PPP1R10 (BIND) [PMID 14988562]; PPP1R11 (BIND) [PMID 14988562]; PPP1R12B (BIND) [PMID 14988562].
HNF4A interacts with PPP1R15B (BIND) [PMID 14988562]; PPP1R3B (BIND) [PMID 14988562]; PPP1R3C (BIND) [PMID 14988562]; PPP1R3D (BIND) [PMID 14988562]; PPP2CA (BIND) [PMID 14988562]; PPP2R3C (BIND) [PMID 14988562]; PPP2R5B (BIND) [PMID 14988562]; PPP4R1 (BIND) [PMID 14988562]; PPP4R3A (BIND) [PMID 14988562]; PPP5C (BIND) [PMID 14988562]; PPP6C (BIND) [PMID 14988562]; PQBP1 (BIND) [PMID 14988562]; PRAF2 (BIND) [PMID 14988562]; PRCC (BIND) [PMID 14988562]; PRCP (BIND) [PMID 14988562]; PRDM5 (BIND) [PMID 14988562]; PRDX5 (BIND) [PMID 14988562]; PRELID2 (BIND) [PMID 14988562]; PRELID3B (BIND) [PMID 14988562]; PRICKLE4 (BIND) [PMID 14988562]; PRKAA2 (HPRD) [PMID 12740371]; PRKAB1 (BIND) [PMID 14988562]; PRKAB2 (BIND) [PMID 14988562]; PRKACA (BioGRID) [PMID 11811951]; PRKCE (BIND) [PMID 14988562].
HNF4A interacts with PRLR (BIND) [PMID 14988562]; PRMT1 (BIND/BioGRID) [PMID 14988562, 17052457]; PRMT5 (BIND) [PMID 14988562]; PRMT7 (BIND) [PMID 14988562]; PRORP (BIND) [PMID 14988562]; PROX1 (BIND/IntAct/BioGRID/HPRD) [PMID 15604093, 16488887]; PROZ (BIND) [PMID 14988562]; PRPF18 (BIND) [PMID 14988562]; PRPF31 (BIND) [PMID 14988562]; PRPF38B (BIND) [PMID 14988562]; PRPF4 (BIND) [PMID 14988562]; PRPF6 (BIND) [PMID 14988562]; PRPF8 (HPRD) [PMID 11733490]; PRPS1 (BIND) [PMID 14988562]; PRR11 (BIND) [PMID 14988562]; PRR12 (IntAct/BioGRID) [PMID 35140242]; PRR14 (BIND) [PMID 14988562]; PRR3 (BIND) [PMID 14988562]; PRR36 (BIND) [PMID 14988562]; PRRC2A (BIND) [PMID 14988562]; PRRG2 (BIND) [PMID 14988562]; PSAT1 (BIND) [PMID 14988562]; PSENEN (BIND) [PMID 14988562]; PSMA1 (BIND) [PMID 14988562]; PSMA2 (BIND) [PMID 14988562].
HNF4A interacts with PSMA3 (BIND) [PMID 14988562]; PSMA5 (BIND) [PMID 14988562]; PSMB1 (BIND) [PMID 14988562]; PSMB5 (BIND) [PMID 14988562]; PSMB7 (BIND) [PMID 14988562]; PSMC4 (BIND) [PMID 14988562]; PSMD1 (BIND) [PMID 14988562]; PSMD10 (BIND/BioGRID) [PMID 14988562, 30109252]; PSMD4 (BIND) [PMID 14988562]; PSMD7 (BIND) [PMID 14988562]; PSMD8 (BIND) [PMID 14988562]; PSME3 (BIND) [PMID 14988562]; PSRC1 (BIND) [PMID 14988562]; PTGES3 (BIND) [PMID 14988562]; PTK2 (BIND) [PMID 14988562]; PTK7 (BIND) [PMID 14988562]; PTPN11 (BIND) [PMID 14988562]; PTPN13 (BIND) [PMID 14988562]; PTPN18 (BIND) [PMID 14988562]; PTPN4 (BIND) [PMID 14988562]; PTPRE (BIND) [PMID 14988562]; PTPRG (BIND) [PMID 14988562]; PTRH2 (BIND) [PMID 14988562]; PURG (BIND) [PMID 14988562]; PUS3 (BIND) [PMID 14988562].
HNF4A interacts with PWP1 (BIND) [PMID 14988562]; PYGL (BIND) [PMID 14988562]; PYROXD1 (BIND) [PMID 14988562]; QNG1 (BIND) [PMID 14988562]; QPCTL (BIND) [PMID 14988562]; QRSL1 (BIND) [PMID 14988562]; QSER1 (IntAct/BioGRID) [PMID 35140242]; QTRT2 (BIND) [PMID 14988562]; R3HDM1 (BIND) [PMID 14988562]; RAB10 (BIND) [PMID 14988562]; RAB11A (BIND) [PMID 14988562]; RAB18 (BIND) [PMID 14988562]; RAB1B (BIND) [PMID 14988562]; RAB2A (BIND) [PMID 14988562]; RAB30 (BIND) [PMID 14988562]; RAB33B (BIND) [PMID 14988562]; RAB3C (BIND) [PMID 14988562]; RAB4B (BIND) [PMID 14988562]; RAB7A (BIND) [PMID 14988562]; RABAC1 (BIND) [PMID 14988562]; RABEPK (BIND) [PMID 14988562]; RABGEF1 (BIND) [PMID 14988562]; RACK1 (BIND) [PMID 14988562]; RAD17 (BIND) [PMID 14988562]; RAD23B (BIND) [PMID 14988562].